GO term: DNA replication
Species: Candida parapsilosis CDC317
Database: Gene Ontology annotations
Description: The cellular metabolic process in which a cell duplicates one or more molecules of DNA. DNA replication begins when specific sequences, known as origins of replication, are recognized and bound by the origin recognition complex, and ends when the original DNA molecule has been completely duplicated and the copies topologically separated. The unit of replication usually corresponds to the genome of the cell, an organelle, or a virus. The template for replication can either be an existing DNA molecule or RNA.
Identifier: GO:0006260
Parent terms: is a DNA metabolic process
Child terms with annotated genes: DNA-templated DNA replication (50); DNA damage tolerance (6); DNA replication, removal of RNA primer (1); DNA synthesis involved in DNA replication (3)
Aspect: biological process
Evidence codes: IEA electronic annotation

Genes annotated directly: acts upstream of or within, IEA (30):
- ORC4 (origin recognition complex subunit 4)
- HYS2 (DNA-directed DNA polymerase delta subunit)
- RFC2 (replication factor C subunit 2)
- MCM3 (MCM DNA helicase complex subunit)
- CDC46 (MCM DNA helicase complex subunit)
- DPB2 (DNA polymerase epsilon noncatalytic subunit)
- POL2 (DNA polymerase epsilon catalytic subunit)
- CDC47 (DNA replication licensing factor MCM7)
- CPAR2_802180 (uncharacterized protein)
- CDC54 (MCM DNA helicase complex subunit)
- CPAR2_208640 (DNA-directed DNA polymerase alpha subunit)
- POL32 (DNA polymerase delta subunit)
- RFC3 (replication factor C subunit 3)
- RFC4 (replication factor C subunit 4)
- RNR1 (ribonucleotide-diphosphate reductase subunit)
- RNR3 (Rnr3p)
- MCM6 (MCM DNA helicase complex subunit)
- ORC3 (origin recognition complex subunit 3)
- RFC5 (replication factor C subunit 5)
- CPAR2_109960 (origin recognition complex subunit 6)
- CPAR2_803660 (uncharacterized protein)
- PSF2 (DNA replication protein)
- SGS1 (ATP-dependent DNA helicase)
- MIP1
- RFC1 (replication factor C subunit 1)
- CPAR2_203820 (uncharacterized protein)
- CPAR2_108630 (ssDNA-dependent ATPase)
- CPAR2_407820 (origin recognition complex subunit 2)
- PSF1 (DNA replication protein)
- CPAR2_205410 (origin recognition complex subunit 5)

Further genes annotated to more specific terms (37):
- CAC2 (Cac2p)
- CAS1 (ATP-dependent DNA helicase)
- CDC45 (DNA replication initiation factor)
- CDC6 (AAA family ATPase)
- CDC7 (serine/threonine protein kinase)
- CPAR2_100170 (DNA primase subunit)
- CPAR2_102310 (DNA ligase (ATP))
- CPAR2_107540 (uncharacterized protein)
- CPAR2_206520 (uncharacterized protein)
- CPAR2_206860 (chromatin-binding protein)
- CPAR2_213880 (uncharacterized protein)
- CPAR2_402350 (translocase)
- CPAR2_405610 (DNA helicase)
- CPAR2_603660 (uncharacterized protein)
- CPAR2_807480 (DNA topoisomerase 3)
- CSM3 (Csm3p)
- CTF18 (Ctf18p)
- DNA2 (bifunctional ATP-dependent DNA helicase/ssDNA endodeoxyribonuclease)
- MCM2 (MCM DNA helicase complex subunit)
- MMS22 (Mms22p)
- MPH1 (3'-5' DNA helicase)
- ORC1 (origin recognition complex subunit 1)
- PIF1 (DNA helicase)
- POL1 (DNA-directed DNA polymerase alpha catalytic subunit)
- POL3 (DNA-directed DNA polymerase delta)
- POL30 (proliferating cell nuclear antigen)
- PRI2 (DNA primase subunit)
- PSF3 (DNA replication protein)
- RAD18 (E3 ubiquitin-protein ligase)
- RAD32 (DNA-directed DNA polymerase eta)
- RAD50 (MRX complex DNA-binding subunit)
- RAD51 (recombinase)
- REV3 (Rev3p)
- RFA1 (replication factor A subunit protein)
- RNH35 (ribonuclease H2 catalytic subunit)
- RPN10 (proteasome regulatory particle base subunit)
- SMT3 (SUMO family protein)
